Organism: Homo sapiens
Source: ChEA3 tissue library, adipose
Content: genes co-expressed with the factor in samples of this tissue

Co-expressed genes (300):
TEX9, RP11-10O17.1, HTN1, XRCC2, MTRFR, NOPCHAP1, CFAP251, RP11-124L9.2, MYLK3, ZNF670-ZNF695, GADL1, AC008072.1, KYNU, C4BPB, CCDC30, CCDC122, GLB1L3, ACSM2A, SHISA9, PDE6A, INO80C, ZNF562, ASB3, UNC80, RP11-455G16.1,
TPH2, AKR1B15, LRRC74B, ANKRD20A19P, TCAF2, INTU, SLC27A5, CYB5R5, ERVW-1, ATP10B, RDH16, TTC34, CYP3A5, UGT1A1, SLFN12L, VPS13B, REL, KIAA2012, SPINK9, RPS6KA5, CHP2, CCDC169, AL023806.1, GSTO2, PATE4,
ALG11, MPV17L, SMAD2, CCDC125, TBC1D32, RPAP2, KIF6, LINC02898, AGO3, FBXL20, POTEC, EPPIN, SFT2D2, HELB, RP11-188C12.2, FBXO15, WDPCP, PGM5P2, PRDM7, SLC35E3, WTIP, ZC3H11D, NPAP1, OLA1P3, C2orf81,
MBD5, RP11-9J18.1, FRK, DPY19L2P2, CYB5R4, KCNJ6, ADGRF1, STK33, TNFRSF9, ANKLE1, RP11-386I23.1, CCDC144A, ZNF814, MCF2L2, FAM228B, EYS, EFCAB6, NBPF9, NEDD4, RP11-484L7.2, IYD, RP11-536C10.3, SPIB, PXYLP1, CHST12,
ANXA13, NWD1, KLRD1, ADAM32, CNKSR3, BCAS4, CSMD3, FGF13, FAM227A, GALR1, ZNF471, LIN28A, SHPRH, GYG2P1, PPP5D1P, KCNV1, SERPINA10, ZNF891, ANKRD36BP2, RP1-76C18.1, ACSM2B, TMEM236, FUT2, CEACAM8, CA5A,
HTRA4, NOS1, RNFT2, SPIRE2, HSD17B2, RP11-169L17.3, TRIM73, ZNF470, C12orf60, KCNA7, RP11-15J10.8, CTD-2311M21.2, CFAP69, ZFP42, DIP2C-AS1, BCAS3, LDHAL6CP, SH2D3A, RASEF, BEST3, SPDYE16, NFX1, ALOX12P2, PCDHGA6, ZNF674,
HTN3, SLC60A2, ALMS1, USP8, MIPOL1, RP11-44D5.1, KMT2C, ZNF407, ZNF264, ZNF713, OR7D2, RP11-646I6.3, RREB1, ATXN3, NCMAP, HLA-DQA1, RP11-203I2.2, DLEU1, IQCF3, DRC8, RP11-454F8.2, HYKK, C2CD3, CDKL5, PCDHA4,
C12orf76, RPL3L, OPRM1, PDZD9, FBXL2, ZNF519, DNAH7, TSPAN19, SLC6A20, PLEKHD1, TSPAN10, SPTLC3, KIR3DX1, KMT2A, POTEI, EFHC1, TFPI, ADGRD2, TRMT9B, BAZ2B, GPR82, SPATA6L, LPP, LCLAT1, CCDC90B,
CTD-2206N4.4, ZNF490, SEC14L6, ANKRD36B, ZNF791, ABI2, TNRC6B, FCRL5, ZNF660, CCDC144BP, AAK1, ODF2L, KCNC4, CFAP74, IGFL4, AP4S1, MYORG, FSIP2, KIAA1328, MORN3, FAM241A, IRGQ, PRRC2C, ASB4, ATP9B,
ZNF347, HOOK3, WFDC1, LGSN, ZNF483, MAP3K13, PCDH9, CTD-2521M24.4, AFG2A, METTL21A, ZNF714, ZNF429, FBXL18, MEIOC, MYOM3, EFCAB5, TMEM212, RBM28, ZNF774, TMEM78, USF3, MAB21L3, NIBAN3, KPNA5, DNAJB7,
ZNF493, CCDC171, SULT1C5P, MDM4, LRRC57, SRD5A1, NRDE2, TSEN2, PEX26, RP1-274L7.4, ZNF571, OPRD1, UBN2, CTD-2554C21.2, ST8SIA5, HNRNPA1P54, ZBTB25, ZNF665, ASH1L, REDIC1, ZNF554, RP11-216M21.1, PEAK1, ACOT11, RP5-1000K24.2,
ARHGEF9, FAM193A, KANSL1, ACSBG1, LHFPL5, CATSPERG, ESR2, CATSPER2, RP11-551L14.4, MAGI2, PCDHA9, MLANA, AC016712.1, PCDHGA8, ZBTB8A, CPLANE1, CMSS1, CFAP97D1, ORAI2, ZNF585B, ZFHX4, POLR2J3, DENND2C, MYCBP2, TIGD1

Transcription factor: CTCFL (CCCTC-binding factor like)
